# PC(dm18:1(11Z)/dm18:0)

Organism: Homo sapiens
Source: Harmonizome dataset HMDB Metabolites of Enzymes
Set type: metabolite
Association: protein-metabolite associations by manual literature curation
Measurement: association by literature curation

Genes (44):
- LPCAT2 (lysophosphatidylcholine acyltransferase 2)
- PLD1 (phospholipase D1)
- PLTP (phospholipid transfer protein)
- PLA2G1B (phospholipase A2 group IB)
- PLA2G2C (phospholipase A2 group IIC)
- PLSCR3 (phospholipid scramblase 3)
- PLSCR1 (phospholipid scramblase 1)
- LRAT (lecithin retinol acyltransferase)
- ATP8A2 (ATPase phospholipid transporting 8A2)
- PCTP (phosphatidylcholine transfer protein)
- ATP10B (ATPase phospholipid transporting 10B (putative))
- PLSCR4 (phospholipid scramblase 4)
- ATP9A (ATPase phospholipid transporting 9A)
- PLA2G4A (phospholipase A2 group IVA)
- PLD4 (phospholipase D family member 4)
- PLA2G2D (phospholipase A2 group IID)
- ATP8B2 (ATPase phospholipid transporting 8B2)
- PLA2G10 (phospholipase A2 group X)
- PLSCR2 (phospholipid scramblase 2)
- ATP10A (ATPase phospholipid transporting 10A (putative))
- CHPT1 (choline phosphotransferase 1)
- PLA2G5 (phospholipase A2 group V)
- PLSCR5 (phospholipid scramblase family member 5)
- PLA2G3 (phospholipase A2 group III)
- LPCAT1 (lysophosphatidylcholine acyltransferase 1)
- PLD3 (phospholipase D family member 3)
- PLA2G2F (phospholipase A2 group IIF)
- LPCAT3 (lysophosphatidylcholine acyltransferase 3)
- ATP11C (ATPase phospholipid transporting 11C (ATP11C blood group))
- ATP8B4 (ATPase phospholipid transporting 8B4 (putative))
- SGMS2 (sphingomyelin synthase 2)
- PLA2G2E (phospholipase A2 group IIE)
- ATP8B1 (ATPase phospholipid transporting 8B1)
- SGMS1 (sphingomyelin synthase 1)
- ATP8B3 (ATPase phospholipid transporting 8B3)
- PLA2G12A (phospholipase A2 group XIIA)
- ATP10D (ATPase phospholipid transporting 10D (putative))
- ATP11A (ATPase phospholipid transporting 11A)
- PLD2 (phospholipase D2)
- ATP8A1 (ATPase phospholipid transporting 8A1)
- PLA2G2A (phospholipase A2 group IIA)
- LCAT (lecithin-cholesterol acyltransferase)
- CEPT1 (choline/ethanolamine phosphotransferase 1)
- ATP11B (ATPase phospholipid transporting 11B (putative))

Link: http://www.hmdb.ca/metabolites/HMDB11299
